Relations of Homo sapiens ACOT11 in curated interaction databases, through Pathway Commons

ACOT11 interacts with ACOT12 (IntAct/BioGRID) [PMID 28514442, 33961781]; C2CD6 (IntAct/BioGRID) [PMID 32296183]; CABP5 (IntAct/BioGRID) [PMID 32296183]; CCP110 (IntAct) [PMID 35709258]; DPP9 (BioGRID) [PMID 33961781]; EXOSC5 (IntAct/BioGRID) [PMID 32296183]; FGFBP2 (BioGRID) [PMID 33961781]; FKBP7 (BioGRID) [PMID 33961781]; GEMIN6 (IntAct/BioGRID) [PMID 32296183]; HDAC7 (IntAct/BioGRID) [PMID 32296183]; HGS (IntAct/BioGRID) [PMID 32296183]; MAGEB4 (IntAct/BioGRID) [PMID 32296183]; MKRN3 (IntAct/BioGRID) [PMID 32296183]; PRKN (BioGRID) [PMID 35256949]; RTKN (BioGRID) [PMID 33961781]; SUOX (IntAct/BioGRID) [PMID 32296183]; TEKT2 (IntAct/BioGRID) [PMID 26186194, 28514442, 33961781]; THUMPD3 (IntAct/BioGRID) [PMID 26186194, 28514442, 33961781]; TUBA1A (BioGRID) [PMID 33961781].